Organism: Homo sapiens
Source: singleCellBase
Tissue: Liver

Markers, PMID 30072988 (1):
HMGB1

Cell type: Immune cells, Liver
Subtypes: CD68+ Immune cells
Papers: Inflammasome Priming Mediated via Toll-Like Receptors 2 and 4, Induces Th1-Like Regulatory T Cells in De Novo Autoimmune Hepatitis
